Cell type: Germinal center B cell, Salivary gland
Species: Homo sapiens
Database: CellMarker 2.0
Cell Ontology: CL:0000844
Papers: Regulatory roles of IL-10-producing human follicular T cells. The Journal of experimental medicine 2019 (PMID 31209070)
Tissue: Salivary gland
Condition: normal

Marker genes (2):
- CD19 (CD19 molecule): experiment (PMID 31209070)
- CD38 (CD38 molecule): experiment (PMID 31209070)
